# synaptic transmission, GABAergic

Organism: Caenorhabditis elegans
Source: Gene Ontology annotations
Aspect: biological process
Evidence codes: IBA biological aspect of ancestor; IDA direct assay; IGI genetic interaction; IMP mutant phenotype

The vesicular release of gamma-aminobutyric acid (GABA). from a presynapse, across a chemical synapse, the subsequent activation of GABA receptors at the postsynapse of a target cell (neuron, muscle, or secretory cell) and the effects of this activation on the postsynaptic membrane potential and ionic composition of the postsynaptic cytosol. This process encompasses both spontaneous and evoked release of neurotransmitter and all parts of synaptic vesicle exocytosis. Evoked transmission starts with the arrival of an action potential at the presynapse.

Genes annotated directly (6):
- casy-1 (Calsyntenin C-terminal domain-containing protein;Secreted calsyntenin-1): involved in, IDA PMID:29529030
- cdk-5 (Cyclin-dependent-like kinase 5): involved in, IGI with lis-1 PMID:16996038; IGI with unc-25 PMID:16996038; IMP PMID:16996038
- cdka-1 (Cyclin-dependent kinase 5 activator 1): involved in, IGI with lis-1 PMID:16996038; IGI with unc-25 PMID:16996038; IMP PMID:16996038
- dhc-1 (Dynein heavy chain, cytoplasmic): involved in, IGI with lis-1 PMID:16996038; IGI with unc-25 PMID:16996038; IMP PMID:16996038
- lis-1 (Lissencephaly-1 homolog): involved in, IGI with dhc-1 PMID:16996038; IGI with nud-1 PMID:16996038; IGI with unc-25 PMID:16996038; IGI with nud-2 PMID:16996038; 1 more
- nud-2 (Protein nud-2): involved in, IGI with lis-1 PMID:16996038; IGI with unc-25 PMID:16996038; IMP PMID:16996038

Genes annotated directly: involved in, IBA (8):
exp-1 gab-1 lgc-34 lgc-35 lgc-36 lgc-37 lgc-38 lgc-43

Further genes annotated to more specific terms (1):
best-1

Identifier: GO:0051932
Synonyms: GABAergic synaptic transmission; synaptic transmission, GABA mediated; synaptic transmission, gamma-aminobutyric acid mediated; synaptic transmission, gamma-aminobutyric acid-ergic
Parent terms: is a chemical synaptic transmission
Child terms with annotated genes: gamma-aminobutyric acid secretion, neurotransmission (1)
